Organism: Drosophila melanogaster
Source: Alliance of Genome Resources curated wild-type expression

Genes expressed here (34):
- Myo31DF (Myosin 31DF): (prepupal stage P1, in situ reporter) PMID:16598259; (prepupal stage P4(i), immunohistochemistry) PMID:22491943; 23 more
- tsh (teashirt): (prepupal stage P4, in situ reporter) PMID:16598259; (late third instar larval stage, in situ reporter) PMID:16598259; 11 more
- wg (wingless): (third instar larval stage, in situ reporter) PMID:8798147
- dpp (decapentaplegic): (third instar larval stage, transcript expression) PMID:1908769; (third instar larval stage, in situ reporter) PMID:8798147; 2 more
- Btk (Bruton tyrosine kinase): (pupal stage, northern) PMID:10330180
- esg (escargot): (wandering third instar larval stage, in situ reporter) PMID:11702781
- Dr (Drop): (wandering third instar larval stage, immunohistochemistry) PMID:21343364
- Abd-B (Abdominal B): (third instar larval stage, RNA in situ) PMID:16319117; (third instar larval stage, immunohistochemistry) PMID:8798147; 4 more
- btl (breathless): (wandering third instar larval stage, immunohistochemistry) PMID:21343364
- rpr (reaper): (third instar larval stage, in situ reporter) PMID:20209437
- en (engrailed): (third instar larval stage, immunohistochemistry) PMID:8798147
- Myo61F (Myosin 61F): (prepupal stage P4(i), immunohistochemistry) PMID:22491943
- Decay (Death executioner caspase related to Apopain/Yama): (prepupal stage, immunohistochemistry) PMID:20209437
- Cdk1 (Cyclin-dependent kinase 1): (third instar larval stage, RNA in situ) PMID:12186645
- gsb (gooseberry): (third instar larval stage, immunohistochemistry) PMID:8798147
- bab2 (bric a brac 2): (wandering third instar larval stage, immunohistochemistry) PMID:11973274
- puc (puckered): (third instar larval stage, in situ reporter) PMID:20209437; (prepupal stage, in situ reporter) PMID:20209437
- gsb-n (gooseberry-neuro): (third instar larval stage, immunohistochemistry) PMID:8798147
- abd-A (abdominal A): (third instar larval stage, immunohistochemistry) PMID:8798147
- hid (head involution defective): (third instar larval stage, immunohistochemistry) PMID:20209437
- toe (twin of eyg): (wandering third instar larval stage, RNA in situ) PMID:21343364
- eyg (eyegone): (wandering third instar larval stage, in situ reporter) PMID:21343364
- bab1 (bric a brac 1): (wandering third instar larval stage, immunohistochemistry) PMID:11973274; (wandering third instar larval stage, in situ reporter) PMID:12324949
- hh (hedgehog): (third instar larval stage, in situ reporter) PMID:8798147
- tnc (tenectin): (third instar larval stage, RNA in situ) PMID:20152825
- bnl (branchless): (wandering third instar larval stage, immunohistochemistry) PMID:21343364; (third instar larval stage, in situ reporter) PMID:28502613
- TfAP-2 (Transcription factor AP-2): (wandering third instar larval stage, immunohistochemistry) PMID:21343364
- al (aristaless): (wandering third instar larval stage, immunohistochemistry) PMID:21343364
- ci (cubitus interruptus): (third instar larval stage, immunohistochemistry) PMID:8798147
- caup (caupolican): (wandering third instar larval stage, RNA in situ) PMID:21343364
- cad (caudal): (third instar larval stage, immunohistochemistry) PMID:8798147
- ap (apterous): (wandering third instar larval stage, in situ reporter) PMID:21343364
- dsx (doublesex): (larval stage, in situ reporter) PMID:31612860
- Dll (Distal-less): (third instar larval stage, in situ reporter) PMID:10446270

Further genes annotated to more specific terms (3):
dve, prd, htl

Structure: male genital disc
Genital disc that gives rise to the penis and external genitalia, sperm pump, ejaculatory duct, paragonia and vas deferens, anal plates and adult hindgut (Cohen, 1993).
Identifier: FBbt:00001785
Parent terms: is a genital disc; part of larval abdominal segment 9
Child terms with annotated genes: anterior-posterior compartment boundary of the male genital disc (1); male genital primordium (male) (5)
